# Asthma attack

Organism: Homo sapiens
Source: DisGeNET, all sources
Class: Disease or Syndrome

Score below 0.1, mostly text-mined (32):
AHR CDH13 CLN3 CRHR1 ESR1 GSTT1 ICAM1 IFNA1 IFNA13 IL5 IL6 IL13 CXCL10 MUC5AC NEDD9 NEUROD1 NFKB1 SERPINE1 RNASE3 CCL2 CCL5 SYK TLR2 TNF TUBB4B
SCYL1 TIPE2 ADAM33 PPARGC1B COPD MIR22 MIR625

UMLS: C0347950
